microRNA set: regulation of heart rate by hormone
Species: Homo sapiens
Database: miEAA, miRPathDB GO Biological process mature

microRNAs (1):
hsa-miR-6825-5p
